Organism: Homo sapiens
Source: GenCC gene-disease validity submissions

Genes (1):
- FLCN (folliculin): definitive (autosomal dominant, ClinGen) PMID:12204536 PMID:14769940; strong (autosomal dominant, Genomics England PanelApp); strong (autosomal dominant, Labcorp Genetics (formerly Invitae)) PMID:15657874 PMID:15852235; supportive (autosomal dominant, Orphanet) PMID:20301695

Disease: Birt-Hogg-Dube syndrome
Identifier: MONDO:0007607
